Hypoplasia of the calcaneus
Homo sapiens, Human Phenotype Ontology gene annotations

Underdevelopment of the heel bone.

Identifier: HP:0012789
Synonyms: Hypoplastic calcaneus; Small heel bone; Underdeveloped heel bone
Parent terms: is a Aplasia/Hypoplasia of the tarsal bones; is a Abnormality of the calcaneus

Genes with this phenotype in their diseases (3):
- LBR (lamin B receptor): Greenberg dysplasia (OMIM:215140, 1/1)
- EIF4A3 (eukaryotic translation initiation factor 4A3): Richieri Costa-Pereira syndrome (ORPHA:3102, frequent)
- HDAC6 (histone deacetylase 6): X-linked dominant chondrodysplasia, Chassaing-Lacombe type (OMIM:300863)
